# clathrin heavy chain binding

Organism: Saccharomyces cerevisiae S288C
Source: Gene Ontology annotations
Aspect: molecular function
Evidence codes: IBA biological aspect of ancestor

Binding to a clathrin heavy chain.

Genes annotated directly (3):
- CLC1 (clathrin light chain CLC1): enables, IBA
- YAP1801 (Yap1801p): enables, IBA
- YAP1802 (Yap1802p): enables, IBA

Identifier: GO:0032050
Parent terms: is a clathrin binding
